# positive regulation of protein maturation

Organism: Homo sapiens
Source: Gene Ontology annotations
Aspect: biological process
Evidence codes: IGI genetic interaction

Any process that activates or increases the frequency, rate or extent of protein maturation.

Genes annotated directly (1):
- TFR2 (transferrin receptor 2): involved in, IGI with B2M, UniProtKB:Q07891, HFE (has input HFE) PMID:18353247

Further genes annotated to more specific terms (26):
TNP2, CCBE1, MMP14, GSN, CLEC3B, HPSE, RHBDD1, S100A10, TNP1, F12, KLKB1, ANXA2, ADAM8, NKD2, MELTF, ANXA2P2, GSK3B, SUFU, NLRC4, HPN, MYH9, PLGRKT, ENO1, BAG2, ANGPTL8,
ASTL

Identifier: GO:1903319
Synonyms: up regulation of protein maturation; up-regulation of protein maturation; upregulation of protein maturation
Parent terms: is a positive regulation of gene expression; is a positive regulation of protein metabolic process; is a regulation of protein maturation
Regulates: positively regulates protein maturation
Child terms with annotated genes: positive regulation of protein processing (26)
